Organism: Homo sapiens
Source: ChEA3 tissue library, lymphatic
Content: genes co-expressed with the factor in samples of this tissue

Co-expressed genes (300):
GRIPAP1, CXXC1, NDOR1, ZNF76, PPP6R1, KLHDC4, WDR6, ZNF707, TOP3B, TJAP1, CMTR1, SRRT, ZNF783, HLA-DRB1, MUS81, MAPK8IP3, ILF3, RANBP3, DDX51, IFFO1, PITPNM1, KRABD3, FBRS, KRI1, TUT1,
CLK2, ANKZF1, PTPN23, CCAR2, INPPL1, FBF1, INO80E, LDB1, GMEB2, TSPOAP1, LEMD2, PASK, RAVER1, NISCH, CCDC69, ZBTB48, DCAF15, JADE2, TACC3, KMT2B, EP400P1, LZTR1, CHTF18, ATG16L1, ACTR5,
DAZAP1, MCOLN2, MRPS18AP1, MMS19, LMF2, INPP5E, TTC13, TUBGCP6, ATP13A1, ZNF202, RNF31, FCHSD1, ACIN1, PLCG1, CNNM3, IRF3, ARHGEF1, MAU2, SMYD5, CARMIL2, LRSAM1, CDK11A, RASAL3, MBD2, MTMR14,
CHCHD6, RP11-274B21.4, ENTPD4, USP11, PRDM8, PHRF1, PPIL2, RECQL5, TGFB1, TAP2, CPSF7, RP4-816N1.8, CLASRP, AC004985.12, GGA3, IFT27, NFATC2IP, TYK2, PABPC1L, SNAPC4, ADPGK, DERL3, CNTROB, TAB1, MEN1,
ATRIP, PELP1, ZNF513, CCDC22, TSNARE1, PARP6, NUP210, ZNF212, SREBF2, SGSM3, DNM2, CNOT3, ULK3, KCNAB3, STX16, WDR4, TRIM11, AKAP17A, XAB2, TBC1D9B, PCNX3, WHRN, QSOX2, POLM, STAT6,
USP19, EML3, TCF3, HDAC10, MAN1B1, DENND4B, ZMIZ2, METTL3, PPM1M, CRTC2, ELL3, NAA80, DENND1C, TRMT2A, C2CD2L, STIMATE-MUSTN1, CDK5RAP1, SNRNP70, NFRKB, SH3GL1P3, LMTK3, SLC26A11, BRD9, POU5F1P3, VAV1,
LETMD1, CHERP, EVL, TATDN2, NLRP1, FZR1, NOP2, KAT8, HLA-DQA2, SAFB2, NEUROG3, CAPN10, THOP1, RP1-151B14.9, FMNL1, KDM5C, SYMPK, FBRSL1, QPCTL, MAP4K1, LRCH4, CC2D1B, KDM2A, SUGP1, APBB3,
CCDC154, FBXO41, ATXN2L, CCDC61, GTF2F1, SH2B1, MAP3K10, POLG, EHD1, ZNF692, ZBTB17, ACAP1, TBC1D3L, UBA7, GMIP, RASGRP2, ZNF653, CPT1B, NFKB2, LSS, HLA-B, NCAPH2, MTCO1P30, MLLT6, IGHV1OR16-1,
SPOUT1, KLHL17, ADAT2, RP11-326C3.16, ST6GALNAC4, DDX41, CIZ1, GRB2, MUTYH, MINK1, PNMA3, CELF1, MSL3, STX16-NPEPL1, RFPL4AP1, PYCR2, TYSND1, ZNF384, ALOX15B, PTOV1, ZDHHC8, DPH7, FUS, CHD3, MAN2B1,
PRCC, RNF220, NFATC1, OSBPL7, NSUN5P1, DMAP1, IKBKB, INO80B, ATF6B, OGT, ZFYVE27, APBA3, BNIP3P11, GIGYF1, TRAF1, IFNA13, TBC1D10B, POLRMT, TAS1R1, ACP5, ZNF213, RNPEPL1, SLC35H1, CLK3, CEP164,
U2AF2, NAT9, USP4, ASB16, INTS6L, RP11-712C19.1, SRSF11, INTS11, CBLN3, NXF1, AC006449.1, AC006449.2, HCG4P11, NPIPB5, HPS4, CYB561A3, ANO9, ZDHHC7, ASXL1, MAPKAPK2, JMJD7-PLA2G4B, RANGAP1, ZNF517, DUSP8P5, STAT2,
CAPRIN2, PEX14, FHIP2B, CYTH1, DHX37, RP11-640N20.1, CSNK1G2, IFNA1, BAP1, STRADA, UCP3, SLC25A22, TLE5, CCDC88B, BCL2L11, SAFB, CCDC78, LIMK1, ZNF276, TSC22D4, LOC440461, BTN3A1, MAP7D1, RP4-800G7.2, CTD-2318O12.1

Transcription factor: MBD1 (methyl-CpG binding domain protein 1)
